uniplex complex
Macaca mulatta, Gene Ontology annotations

A calcium channel complex in the mitochondrial inner membrane capable of highly-selective calcium channel activity. Its components include the EF-hand-containing proteins mitochondrial calcium uptake 1 (MICU1) and MICU2, the pore-forming subunit mitochondrial calcium uniporter (MCU) and its paralog MCUb, and the MCU regulator EMRE.

Identifier: GO:1990246
Synonyms: mitochondrial uniporter complex; mitochondrial uniporter holocomplex
Parent terms: is a calcium channel complex; is a inner mitochondrial membrane protein complex
Aspect: cellular component
Evidence codes: IBA biological aspect of ancestor; IEA electronic annotation

Genes annotated directly (2):
- MICU3 (mitochondrial calcium uptake family member 3): part of, IBA
- MICU1 (mitochondrial calcium uptake 1): part of, IEA; IBA

Genes annotated directly: part of, IBA; IEA (4):
MICU2 SMDT1 MCU MCUB
